Organism: Rattus norvegicus
Source: Reactome, Enrichment Map gene sets
Note: members projected from human orthologs

Genes (5):
Xiap, Casp7, Diablol1, Casp3, Septin4

Pathway: SMAC, XIAP-regulated apoptotic response
Identifier: 10184323
